RIPK1
Homo sapiens, Harmonizome dataset KEA Substrates of Kinases

receptor (TNFRSF)-interacting serine-threonine kinase 1.  (NCBI Entrez Gene Database, 8737)

Link: http://www.ncbi.nlm.nih.gov/gene/8737
Set type: kinase
Association: substrate-kinase associations from low-throughput or high-throughput phosphoproteomics data
Measurement: association by data aggregation

Genes (10):
ITCH PIDD1 CCDC50 RIPK1 MAP3K3 NFKB1 TAX1BP1 RNF11 EGFR DAB2IP
